# POU2F3 (POU class 2 homeobox 3)

Organism: Homo sapiens
Source: ChEA3, GTEx co-expression library
Content: the 300 genes whose expression follows the factor's most closely across GTEx samples

Co-expressed genes (300):
DEGS1, DMKN, TMEM45A, WFDC5, GATA3, BPIFC, TINCR, KLC3, KRT1, KRT80, GJB4, THEM5, NIPAL4, KCNK7, TUFT1, LY6G6C, AADACL2, ADGRF2P, KRT10, KRTDAP, ABCA12, PLA2G4F, HS3ST6, LIPM, SERPINA12,
DSC1, ACER1, POF1B, TLCD3A, LGALSL, DSG1, TFAP2A, CLEC2A, SERPINB7, ALOXE3, CTNNBIP1, RNF227, LGALS7, SDR9C7, KRT77, ANKRD35, ADGRF4, COL17A1, GJB3, PLA2G4E, NKPD1, LIPK, EFNA3, CASP14, RDH12,
SBSN, FOXN1, DSC3, ALOX12B, CDHR1, LINC00640, LINC02247, TGM5, PERP, PKP1, EDDM13, WNT3, EXPH5, CLDN1, ETV3, DLX5, SDR42E1, PSAPL1, SLC39A2, IGFL3, LRP4-AS1, GAN, PARD6G, DSP, TP63,
LYPD6B, RORA, ZNF750, HOXC13-AS, IFFO2, KLK5, LYPD5, IL20RA, KLRF2, TNFRSF19, LINC01805, KLK7, ACVR2A, IL20RB, UNC93A, BICD2, SACK1B, CD207, TMPRSS13, ACAD9, BLMH, BNIPL, DLX3, SPPL3, KLF4,
CENPP, KPLCE, HR, SERPINB5, ELOVL4, GAL3ST4, ATP6V1C2, NECTIN4, PPP1R13L, LAMB4, CD1A, CCL27, SPTSSB, RNF39, TET3, KRT14, CYP4F22, LINC01254, JUP, LORICRIN, C3orf52, IGFL2, AHNAK2, CDSN, HOPX,
SPTLC3, SACK1C, WNT16, TFAP2C, PNPLA1, UGT3A2, CAMSAP3, IL37, GSDMA, IRF6, TRIM29, CERS3, RAPGEFL1, ABHD12B, CALML5, CAPNS2, LRIT2, IDE, PLA2G4E-AS1, CDX4, KPRP, LINC01550, ASPRV1, SMAD5-AS1, CARD14,
EPHX3, FLG, FLG2, XKRX, CASZ1, CARD18, PLA2G2F, SACK1G, VANGL2, SLC10A6, MLANA, TNS4, EPHB3, DEGS2, OVCH2, IL36RN, ACVR1B, RAB40C, ZNF273, KRT23, OR5P3, PGLYRP4, IL36R, RDH13, MLIP-IT1,
TRPM1, POU3F1, TMEM254, LCE2B, SERPINB12, TRIM35, PGLYRP3, GJB5, MYCL, CWH43, PPP1R14C, STARD5, IL36B, SLC46A2, EFNA4, TYR, COL7A1, OR5P2, WNT4, NLRP10, EEF2K, FAM110A, NR1D1, DCT, LINC02067,
ARHGEF5, SYT8, SP6, WNT7B, LAMTOR4, VAV3, RPS6KB2, IL17RE, FGF22, EPHB6, LCE1C, ZNF385A, RALBP1, ELL3, SDC1, EGFR, ARHGEF19, LONRF1, REEP4, LCE1A, LCE1B, PKP3, TREX2, ALDH3B2, LCE5A,
XCR1, C2CD4D, KREMEN2, LINC01527, IL38, OVOL1-AS1, GLTP, C6orf15, CYP27C1, KLF5, CPA4, DAPL1, RAB38, ZNF57, LCE2C, TOP6BL, SERPINB8, BCL11B, HELT, PGAP2, GPR87, TMEM86A, TRPV3, LINC00681, SIK1,
RARG, HNRNPA1P33, FBXO28, CXADR, PLEKHN1, GRHL2, NIPAL1, LCE6A, CDC42BPG, IPPK, APCDD1, SLC35F2, PTPN13, KRT2, ANKK1, ATP7A, SDR16C5, DNASE1L2, INKA1, LINC02570, IRX3, C5orf46, PHLDB3, IRX4, LTB4R2,
TCHP, CBLC, GPRIN2, NDFIP2, PLA2G3, CHP2, BARD1, HLA-DQB2, FBXO27, FGFR3, RPLP1, CLTB, SGPL1, XG, MGME1, MFSD2A, SAPCD1, DNMBP, IL18, KLK11, STK24, EVPL, KLF3, NXPH4, LCE4A
